# establishment of mitotic spindle localization

Organism: Aspergillus nidulans FGSC A4
Source: Gene Ontology annotations
Aspect: biological process
Evidence codes: IBA biological aspect of ancestor; IEA electronic annotation

The cell cycle process in which the directed movement of the mitotic spindle to a specific location in the cell occurs.

Genes annotated directly (2):
- ANIA_02247 (uncharacterized protein): involved in, IBA
- nudG (dynein light chain nudG): involved in, IEA

Further genes annotated to more specific terms (4):
- ANIA_06323 (protein nudM)
- nudE
- nudF (dynein regulator nudF)
- ubx1

Identifier: GO:0040001
Synonyms: establishment of mitotic spindle localisation; mitotic spindle positioning; mitotic spindle positioning or orientation; spindle positioning involved in mitotic cell cycle
Parent terms: is a establishment of spindle localization; is a microtubule cytoskeleton organization involved in mitosis
Child terms with annotated genes: establishment of mitotic spindle orientation (4)
